Organism: Canis lupus familiaris
Source: Gene Ontology annotations
Aspect: cellular component
Evidence codes: IBA biological aspect of ancestor; IEA electronic annotation

Genes annotated directly (4):
- INIP (INTS3 and NABP interacting protein): part of, IEA; IBA
- INTS3 (integrator complex subunit 3): part of, IEA
- NABP1 (nucleic acid binding protein 1): part of, IBA; IEA
- NABP2 (nucleic acid binding protein 2): part of, IBA; IEA

GO term: SOSS complex
A protein complex that functions downstream of the MRN complex to promote DNA repair and the G2/M checkpoint. The SOSS complex associates with single-stranded DNA at DNA lesions and is composed of SOSS-B (SOSS-B1/OBFC2B or SOSS-B2/OBFC2A), SOSS-A/INTS3 and SOSS-C/C9orf80.
Identifier: GO:0070876
Parent terms: is a nuclear protein-containing complex
